Gene group: Dual specificity tyrosine-phosphorylation regulated kinases (DYRK)
Species: Drosophila melanogaster
Database: FlyBase gene groups
Identifier: FBgg0000219
Parent terms: subgroup of Cmgc kinases (CMGC)

Members (5):
mnb Prp4k Hipk Dyrk3 Dyrk2
